Organism: Homo sapiens
Source: Probes & Drugs

Targets (4):
- CTSB (cathepsin B): biochemical pActivity 8.45
- CTSD (cathepsin D): biochemical pActivity 10.96
- CTSL (cathepsin L): covalent; biochemical pActivity 6.24
- CTSS (cathepsin S): biochemical pActivity 9.11

Compound: PD138853
